donecopride
Homo sapiens, Probes & Drugs

Targets (4):
- ACHE (acetylcholinesterase (Yt blood group)): inhibitor; biochemical pActivity 7.8; cellular pActivity 7.8
- BCHE (butyrylcholinesterase): biochemical pActivity 5.45
- HTR4 (5-hydroxytryptamine receptor 4): biochemical pActivity 8.02; cellular pActivity 7.95
- SIGMAR1 (sigma receptor chaperone 1): cellular pActivity 7.29
